Organism: Mus musculus
Source: miEAA, miRWalk GO mature

microRNAs (20):
mmu-miR-149-5p, mmu-miR-34b-5p, mmu-miR-451a, mmu-let-7b-5p, mmu-miR-124-3p, mmu-miR-15a-5p, mmu-miR-362-5p, mmu-miR-758-3p, mmu-miR-9-5p, mmu-miR-541-5p, mmu-miR-24-3p, mmu-miR-425-5p, mmu-miR-324-3p, mmu-miR-340-5p, mmu-miR-26a-5p, mmu-miR-30e-5p, mmu-miR-223-3p, mmu-miR-297a-5p, mmu-miR-181a-5p, mmu-miR-17-5p

microRNA set: GO0033268 node of ranvier
